GO term: regulation of postsynaptic membrane potential
Species: Canis lupus familiaris
Database: Gene Ontology annotations
Description: Any process that modulates the potential difference across a post-synaptic membrane.
Identifier: GO:0060078
Synonyms: regulation of post-synaptic membrane potential
Parent terms: is a regulation of membrane potential
Child terms with annotated genes: excitatory postsynaptic potential (37); inhibitory postsynaptic potential (3)
Aspect: biological process
Evidence codes: IEA electronic annotation

Genes annotated directly: involved in, IEA (47):
- A0A8I3NFJ8
- CHRM1 (cholinergic receptor muscarinic 1)
- CHRNA1 (cholinergic receptor nicotinic alpha 1 subunit)
- CHRNA10 (cholinergic receptor nicotinic alpha 10 subunit)
- CHRNA2 (cholinergic receptor nicotinic alpha 2 subunit)
- CHRNA3 (cholinergic receptor nicotinic alpha 3 subunit)
- CHRNA4 (cholinergic receptor nicotinic alpha 4 subunit)
- CHRNA5 (cholinergic receptor nicotinic alpha 5 subunit)
- CHRNA6 (cholinergic receptor nicotinic alpha 6 subunit)
- CHRNA7 (cholinergic receptor nicotinic alpha 7 subunit)
- CHRNA9 (cholinergic receptor nicotinic alpha 9 subunit)
- CHRNB1 (cholinergic receptor nicotinic beta 1 subunit)
- CHRNB2 (cholinergic receptor nicotinic beta 2 subunit)
- CHRNB3 (cholinergic receptor nicotinic beta 3 subunit)
- CHRNB4 (cholinergic receptor nicotinic beta 4 subunit)
- CHRND (cholinergic receptor nicotinic delta subunit)
- CHRNE (cholinergic receptor nicotinic epsilon subunit)
- CHRNG (cholinergic receptor nicotinic gamma subunit)
- GABRA1 (gamma-aminobutyric acid type A receptor subunit alpha1)
- GABRA2 (gamma-aminobutyric acid type A receptor subunit alpha2)
- GABRA3 (gamma-aminobutyric acid type A receptor subunit alpha3)
- GABRA4 (gamma-aminobutyric acid type A receptor subunit alpha4)
- GABRA5 (gamma-aminobutyric acid type A receptor subunit alpha5)
- GABRB2 (gamma-aminobutyric acid type A receptor subunit beta2)
- GABRD (gamma-aminobutyric acid type A receptor subunit delta)
- GABRE (gamma-aminobutyric acid type A receptor subunit epsilon)
- GABRG1 (gamma-aminobutyric acid type A receptor subunit gamma1)
- GABRG2 (gamma-aminobutyric acid type A receptor subunit gamma2)
- GABRG3 (gamma-aminobutyric acid type A receptor subunit gamma3)
- GLRA1 (glycine receptor alpha 1)
- GLRA2 (glycine receptor alpha 2)
- GLRB (glycine receptor beta)
- GRIA1 (glutamate ionotropic receptor AMPA type subunit 1)
- GRIA3 (glutamate ionotropic receptor AMPA type subunit 3)
- GRID1 (glutamate ionotropic receptor delta type subunit 1)
- GRID2 (glutamate ionotropic receptor delta type subunit 2)
- GRIK2 (glutamate ionotropic receptor kainate type subunit 2)
- GRIK3 (glutamate ionotropic receptor kainate type subunit 3)
- GRIK5 (glutamate ionotropic receptor kainate type subunit 5)
- GRIN3A (glutamate ionotropic receptor NMDA type subunit 3A)
- GRIN3B (glutamate ionotropic receptor NMDA type subunit 3B)
- GRM1 (glutamate metabotropic receptor 1)
- GRM5 (glutamate metabotropic receptor 5)
- HCN1 (hyperpolarization activated cyclic nucleotide gated potassium channel 1)
- KCND2 (potassium voltage-gated channel subfamily D member 2)
- NOS1 (nitric oxide synthase 1)
- RGS7BP (regulator of G protein signaling 7 binding protein)

Further genes annotated to more specific terms (20):
GLRA3, GLRA4, P2RX6, P2RX3, TRPV1, GRIN2B, P2RX7, NPAS4, GRIN2D, GABRB3, GRIN2A, INSYN1, P2RX5, GRIN2C, LRRK2, BEGAIN, INSYN2A, P2RX2, P2RX1, P2RX4
